negative regulation of protein polyubiquitination
Rattus norvegicus, Gene Ontology annotations

Any process that stops, prevents or reduces the frequency, rate or extent of protein polyubiquitination.

Identifier: GO:1902915
Synonyms: down regulation of protein polyubiquitination; down regulation of protein polyubiquitinylation; down regulation of protein polyubiquitylation; down-regulation of protein polyubiquitination; down-regulation of protein polyubiquitinylation; down-regulation of protein polyubiquitylation
Parent terms: is a negative regulation of protein ubiquitination; is a regulation of protein polyubiquitination
Regulates: negatively regulates protein polyubiquitination
Child terms with annotated genes: negative regulation of protein K48-linked ubiquitination (3); negative regulation of protein K63-linked ubiquitination (6)
Aspect: biological process
Evidence codes: IEA electronic annotation; ISO sequence orthology

Genes annotated directly (3):
- Dysf (dysferlin): acts upstream of or within, ISO
- Stk33 (serine/threonine kinase 33): involved in, IEA; ISO
- Ttc36 (tetratricopeptide repeat domain 36): acts upstream of or within, ISO | involved in, IEA

Further genes annotated to more specific terms (9):
- Plaa (phospholipase A2, activating protein)
- Mir138-1 (microRNA 138-1)
- Trim44 (tripartite motif-containing 44)
- Gps2 (G protein pathway suppressor 2)
- Mir138-2 (microRNA 138-2)
- Ppial4d (peptidylprolyl isomerase A (cyclophilin A)-like 4D)
- Cep63 (centrosomal protein 63)
- Ppia (peptidylprolyl isomerase A)
- Parp10 (poly (ADP-ribose) polymerase family, member 10)
